# Methoprene

Organism: Homo sapiens
Source: DSigDB
Evidence: text mining of abstracts

Genes named with it (49):
- ACKR5 (atypical chemokine receptor 5): PMID 21212399, 21212399, 22099900, 22429778, 24925752
- ACOX2 (acyl-CoA oxidase 2): PMID 23020796, 24463819, 22943185, 21900494, 20712710
- APEX1 (apurinic/apyrimidinic endodeoxyribonuclease 1): PMID 21146076, 23138737, 23138740, 22788690, 24347893, 24461418
- ATP8A2 (ATPase phospholipid transporting 8A2): PMID 23937055, 24657430, 21542606, 20958798, 22566162, 21710550
- AURKB (aurora kinase B): PMID 22372664, 21967744, 24225654, 23408830, 23472095, 21151512
- CAD (carbamoyl-phosphate synthetase 2, aspartate transcarbamylase, and dihydroorotase): PMID 20493322, 20868453, 20620367, 25028687, 23991269
- CASP3 (caspase 3): PMID 22875964, 21503676, 23425860, 22326520, 23495037
- CD6 (CD6 molecule): PMID 22504517, 21959835, 20811755, 22744498, 23574816, 22576938
- CDKN2A (cyclin dependent kinase inhibitor 2A): PMID 21146598, 23974611, 22899540, 23394889, 21139687, 21139687
- CDT1 (chromatin licensing and DNA replication factor 1): PMID 20581123, 23560110, 22639639, 23279701, 23279701, 21992190
- COX8C (cytochrome c oxidase subunit 8C): PMID 22583794, 24347886, 23044901, 20677620, 23488802
- CSF2 (colony stimulating factor 2): PMID 21419007, 20192650, 21842696, 23100083, 19929194, 22224788
- CYREN (cell cycle regulator of NHEJ): PMID 21335887, 21568755, 22617639, 20099368, 23973458, 22003624
- DES (desmin): PMID 24062977, 24062977, 24062925, 22899540, 21151512, 22537253
- GCK (glucokinase): PMID 21820147, 23621833, 23529272, 21341553, 24840590, 21344029
- GJA1 (gap junction protein alpha 1): PMID 24029946, 22523313, 24040453, 24040453, 22127232, 24922783
- GNPTAB (N-acetylglucosamine-1-phosphate transferase subunits alpha and beta): PMID 23233759, 24779211, 24461418, 23438775, 24144885, 20487113
- GTF2A1L (general transcription factor IIA subunit 1 like): PMID 21685559, 24689587, 22310376, 21770100, 24387482, 20589278
- HBB (hemoglobin subunit beta): PMID 21843296, 21805590, 22236625, 23214249, 24038158, 24118024
- HPD (4-hydroxyphenylpyruvate dioxygenase): PMID 22242122, 23887497, 21947007, 20884367, 21223388, 24802116
- IGLL2P (immunoglobulin lambda like polypeptide 2, pseudogene): PMID 20966908, 21297236, 20672772, 21420645, 24922914, 21703780
- IGLL3P (immunoglobulin lambda like polypeptide 3, pseudogene): PMID 22732323, 23677313, 24879685, 21542957, 23433141
- INS (insulin): PMID 23499946, 24765368, 24836096, 24809046, 22469208, 21744702
- ITGB2 (integrin subunit beta 2): PMID 23891098, 23948116, 22336455, 23722244, 24062925
- ITIH4 (inter-alpha-trypsin inhibitor heavy chain 4): PMID 21646396, 23944979, 22236080, 24179159, 21444771, 23426631
- JUP (junction plakoglobin): PMID 23900837, 23607001, 21900494, 22350851, 21333380
- KRIT1 (KRIT1 ankyrin repeat containing): PMID 20034586, 20868453, 20620367, 23087372, 25028687
- KRT5 (keratin 5): PMID 24251308, 19931364, 20450562, 24174862, 20185527, 19064296
- KRT6B (keratin 6B): PMID 22004874, 24073853, 23071964, 20725777, 23541095, 24875260
- MPO (myeloperoxidase): PMID 20685384, 22195594, 23573051, 22305075, 22140243, 23373518
- OPTN (optineurin): PMID 20000731, 20130217, 23776483, 25022970, 25022970, 22429778
- PLXNA2 (plexin A2): PMID 22435096, 23672973, 23695656, 21505540, 22440276
- PLXNA3 (plexin A3): PMID 22326135, 23521079, 21904268, 22349670, 21679914, 22815326
- POTEF (POTE ankyrin domain family member F): PMID 24345248, 23020796, 24463819, 22693603, 21174230, 20302965
- PRDX2 (peroxiredoxin 2): PMID 20675290, 22469558, 20413527, 20067449, 23852020, 22566162
- PTK2B (protein tyrosine kinase 2 beta): PMID 24394585, 22476487, 24802116, 22087253, 20825579
- REEP5 (receptor accessory protein 5): PMID 23571218, 21180958, 22286010, 24404577, 22350851, 20486799
- RHO (rhodopsin): PMID 21742053, 21212930, 21117569, 22785542, 20388343, 23993787
- RUNX2 (RUNX family transcription factor 2): PMID 21042389, 22427063, 20568992, 22899860, 23071962, 21475554
- SERPINB2 (serpin family B member 2): PMID 23576596, 24375309, 23465096, 23465096, 24925752, 21753194
- SGSM3 (small G protein signaling modulator 3): PMID 23150094, 20190424, 19698955, 23028357, 21737956
- SLC25A20 (solute carrier family 25 member 20): PMID 21223388, 20718953, 21847031, 21224239, 23523827, 21620933
- SLC6A8 (solute carrier family 6 member 8): PMID 22368376, 23981630, 22711762, 23983717, 24411613, 23836063
- SULT1A3 (sulfotransferase family 1A member 3): PMID 21562694, 22088505, 20823501, 23134555, 25081481, 22546188
- TNFRSF10B (TNF receptor superfamily member 10b): PMID 21734647, 22553131, 23283559, 23293348, 22407650, 24061489
- TP53 (tumor protein p53): PMID 21172930, 22763165, 22899540, 23495037, 23394889, 21755673
- UBL5 (ubiquitin like 5): PMID 20407025, 22818916, 22917510, 22639639, 23554870, 23821653
- VEGFA (vascular endothelial growth factor A): PMID 21397593, 22504313, 20412772, 21921991, 20486799, 22429778
- VIM (vimentin): PMID 24674389, 22925217, 24119966, 23394889, 21151512, 22537253
